microRNA set: GO0048557 embryonic digestive tract morphogenesis
Species: Rattus norvegicus
Database: miEAA, miRWalk GO mature

microRNAs (2):
- rno-miR-1-3p
- rno-miR-494-3p
